Organism: Mus musculus
Source: CellMarker 2.0
Tissue: Heart muscle
Condition: normal

Marker genes (1):
- Abcg2 (ATP binding cassette subfamily G member 2 (Junior blood group)): experiment (PMID 22134889)

Cell type: Heart muscle stem cell, Heart muscle
Papers: Abcg2 expression marks tissue-specific stem cells in multiple organs in a mouse progeny tracking model. Stem cells (Dayton, Ohio) 2011 (PMID 22134889)
